Organism: Mus musculus
Source: Gene Ontology annotations
Aspect: biological process
Further genes annotated only to more specific terms: 1724
Evidence codes: IBA biological aspect of ancestor; IDA direct assay; IEA electronic annotation; IMP mutant phenotype; ISO sequence orthology; ISS sequence or structural similarity; NAS non-traceable author statement; TAS traceable author statement

Genes annotated directly (8):
- Adarb1 (adenosine deaminase, RNA-specific, B1): involved in, IEA; IBA; ISO; ISS PMID:12459255
- Dicer1 (dicer 1, ribonuclease type III): acts upstream of or within, IDA PMID:14528307; IMP PMID:17804764 | involved in, IEA
- Exosc1 (exosome component 1): acts upstream of or within, ISO | involved in, IEA; ISO
- M1ap (meiosis 1 associated protein): involved in, NAS PMID:9927484
- Rnu7 (U7 small nuclear RNA): acts upstream of or within, IDA PMID:3380087
- Wdhd1 (WD repeat and HMG-box DNA binding protein 1): acts upstream of or within, IMP PMID:21266480
- Xrn1 (5'-3' exoribonuclease 1): involved in, TAS PMID:9049243
- Zfp830 (zinc finger protein 830): involved in, IMP PMID:21191184; IEA

Genes annotated directly: involved in, IEA (1290):
Gm24799, Gm26396, Gm26922, Gm23708, Snord35b, Gm24718, Gm24008, Gm22156, Gm26349, Gm23787, Gm25915, Gm23909, Gm24264, Gm25613, Gm22387, Gm22331, Gm25975, Gm23200, Snora9, Gm24998, Gm22519, Snord96a, Gm24792, Gm25378, Gm24088,
Sugp2, Gm25369, Gm23175, Gm25129, Gm25175, Gm25290, Gm22881, Gm24911, Snord91a, Gm22732, Gm24232, Snord8, Gm25395, Gm24235, Gm25152, Gm22545, Gm22293, Gm23439, Gm25852, Gm25610, Gm24262, Gm23650, Gm22520, Snord85, Snord58b,
Gm24548, Snord35a, Gm25388, Gm25133, Gm25214, Gm23736, Gm25762, Gm22871, Snord52, Gm26109, Gm24549, Gm26205, Gm23902, Snord49b, Gm25148, Gm22159, Gm23327, Gm23949, Gm25936, Gm22546, Gm25346, Gm24957, Gm23311, Gm25835, Gm23979,
Snora62, Trub1, Snora44, Gm22473, Gm25803, AF357341, Snord82, Gm22767, Gm23674, Gm26504, Gm25761, Gm23505, Gm24782, Gm25092, Trub2, Gm23254, Gm24125, Snord4a, Gm23823, Gm24726, Gm25357, Gm25766, Gm23083, Gm25653, Gm22422,
Gm23261, Gm23105, Gm24889, Gm23297, Gm22581, Gm23432, Gm24495, Snora47, Scarna17, Gm23951, Trmt61a, Gm24616, Gm23910, Gm25490, Gm24334, Gm22489, Gm24117, Gm25615, Snord116l9, Gm24677, Gm24039, Gm26387, Gm22447, Gm22247, Gm23908,
Gm23855, Gm26347, Snord37, Zranb2, Gm24347, Gm22330, Gm25437, Gm25498, Gm25167, Gm24233, Gm26489, Gm22150, Gm23534, Gm22536, Gm22743, Gm24844, Gm24398, Gm24395, Gm23607, Gm23126, Snord21, Gm23404, Gm22099, Gm22312, Gm25917,
Snord12, Gm25407, Gm22223, Gm24790, Snora68, Gm25916, Gm24013, Gm24252, Gm25391, Gm23481, Gm23747, Gm26184, Gm24888, Gm26367, Gm25646, Gm22471, Gm23995, Gm26029, Snord42a, Gm24638, Gm22200, Gm25415, Gm25861, Snora31, Gm24729,
Gm25344, Gm23557, Gm25519, Gm22589, Gm22672, Gm23315, Gm24958, Gm26224, Gm24118, Gm23530, Srsf3, Gm22748, Gm24244, Gm23644, Gm26148, Gm22310, Gm23596, Snora2b, Gm25546, Gm22158, Gm22374, Gm24326, Gm25725, Gm23852, Gm24969,
Gm25648, Gm24288, Gm24175, Gm24656, Gm23321, Gm23440, Gm22428, Gm23831, Gm23699, Gm24793, Gm22053, Gm22529, Gm25420, Gm25456, Gm23130, Gm24336, Snora75, Gm24394, Gm25791, Gm22059, Gm26276, Gm24891, Gm23246, Snora35, Gm23328,
Gm23594, Gm23528, Gm24896, Gm23278, Gm23891, Snord61, Gm23750, Gm24706, Gm23266, Gm25170, Gm23344, Gm24352, Gm24994, Gm26123, AI450353, Gm23479, Gm22138, Gm29362, Gm24981, Gm23280, Gm25910, Gm22501, Gm25821, Gm24869, Gm24279,
Snrpd1, Gm24071, Gm24453, Gm23112, Xab2, Gm25976, Gm25166, Gm23005, Gm24127, Snord93, Gm23803, Mir1843a, Gm25188, Gm23547, Gm25715, Gm24100, Gm24179, Gm24241, Snord49a, Gm22792, Gm25439, Gm25989, Gm24345, Gm26289, Gm25663,
Gm22947, Snord45c, Gm22521, Gm26366, Gm22299, Gm24068, Gm25502, Gm26172, Gm24172, Gm26421, Gm24984, Gm22430, Gm25438, Gm26287, Gm25857, Snord95, Gm22916, Gm22725, Gm23795, Gm24124, Gm24411, Gm22539, Gm28967, Gm25802, Gm22683,
Gm23965, Gm22322, Gm23605, Gm22206, Gm24794, Gm24147, Gm24723, Gm22270, Gm24166, Gm24230, Prpf39, Gm25635, Gm26236, Gm29170, Gm22882, Gm26418, Gm24433, Nrde2, Gm22424, Gm24644, Gm26006, Gm25977, Gm24295, Gm24608, Gm22622,
Gm26208, Gm25651, Snora65, Gm25866, Gm24229, Gm25592, Gm25878, Rpp21, Gm25726, Gm25227, Gm24210, Snora74a, Gm23033, Gm26352, Gm25795, Gm22554, Gm25058, Snord66, Gm25460, Gm25222, Snora34, Gm22704, Gm23386, Gm24310, Gm23897,
Gm22599, Gm24119, Gm25076, Gm24454, Gm22034, Gm24201, Gm23670, Cherp, Gm23666, Gm22806, Gm26225, Gm26345, Gm22442, Gm26012, Gm24472, Gm25370, Gm22353, Gm25417, Gm26401, Gm23319, Gm23555, Gm23903, Gm23586, Gm26310, Gm25919,
Gm25419, Gm23933, Gm22771, Gm24122, Gm23974, Gm26293, Gm25614, Gm25856, Gm25480, Gm22778, Gm26077, Gm23010, Gm24503, Scarna10, Gm24942, Snora57, Gm25200, Gm23212, Gm24473, Gm25880, Wbp11, Gm22193, Gm22680, Gm25276, Gm23746,
Ssb, Gm24505, Gm24615, Larp7, Snora24, Snora17, Gm23442, Gm22671, Gm23136, Mir3535, Gm25497, Gm24412, Dkc1, Gm24949, Gm22584, Gm25275, Gm26015, Gm25162, Gm25901, Gm22603, Gm23769, Gm25611, Gm24554, Gm26490, Snora61,
Gm22488, Gm25224, Gm24163, Gm23127, Gm25776, Gm26018, Gm23722, Gm23270, Gm22074, Gm25396, Gm24170, Gm26019, Gm24349, Gm25758, Gm26395, Gm25459, Gm22763, Gm23626, Gm25229, Tmtc1, Gm23180, Gm24850, Gm22273, Gm25487, Gm22433,
Gm25658, Gm24780, Gm25665, Gm23705, Gm22659, Gm25979, Gm24519, Gm23017, Gm23969, AF357399, Gm24578, Gm25582, Gm23131, Gm23340, Gm25377, Snord1a, Gm25711, Snord94, Gm23508, Gm24745, Mir1843b, Gm24228, Gm23593, Gm26306, Gm22517,
Gm23482, Gm24452, Gm25683, Gm25434, Gm25373, Gm26272, Gm23047, Gm25607, Gm24176, Gm25095, Snora73b, Gm22298, Gm24299, Gm26005, Gm25874, Gm26074, Snhg7, Gm25408, Snord68, Gm22506, Gm25216, Snord7, Gm24253, Gm23351, Gm23860,
Gm23008, Gm24373, Gm25168, Snord2, Gm22480, Gm23276, Gm24120, Gm25128, Gm25418, Gm22315, Gm24518, Gm25138, Scarna8, Gm26419, Gm24613, Pnpt1, Snord87, Gm22354, Gm24679, Gm25836, Gm22496, Gm26097, Gm25074, Gm22493, Gm26182,
Gm22981, Gm26070, Gm24434, Gm26330, Gm25066, Gm25826, Gm22674, Gm22670, Snord15a, Gm24280, Gm26397, Gm23443, Gm22272, Gm22327, Gm25185, Mir6516, Gm23300, Gm26202, Gm22551, Gm22268, Gm25466, Gm22379, Gm23906, Snora26, Scarna3a,
Gm22598, Gm25345, Snora5c, Gm25697, Gm22915, Scarna6, Gm22652, Snord11, Gm25187, Gm24751, Gm22530, Gm24731, DQ267100, Gm23323, Gm24696, Gm25769, Gm25569, Gm22187, Snord32a, Gm25756, Gm25091, Gm23834, Gm24246, Gm26343, Gm22504,
Gm25631, Snord116l14, Snord1b, Gm24730, Gm23233, Snord104, Gm25561, Gm26014, Gm24061, Gm22830, 5730408K05Rik, Gm23748, Snord23, Gm25089, Gm22631, Gm23382, Clp1, Gm22011, Gm26436, Gm23877, Gm25501, Gm24338, Gm23477, Gm23698, Gm25314,
Snora73a, Gm23187, Gm25848, Gm22210, Snord118, Gm25588, Snord64, Gm22319, Gm23749, Gm22661, Gm24341, Gm26368, Gm24727, Gm22337, Snord78, Gm25261, Gm22807, Scarna9, Gm23090, Gm24343, Gm22785, Gm24335, Gm23389, Gm23608, Gm24853,
Gm24066, Gm23454, Gm23734, Gm24161, Gm22382, Gm25342, Gm25517, Gm25093, Snord47, Gm26416, Gm23012, Gm22009, Gm22494, Gm24963, Adat1, Gm22780, Gm25443, Gm25183, Gm23991, Gm25375, Gm22144, Gm25226, Gm25215, Gm26262, Gm23513,
Gm24648, Gm24306, Gm25016, Gm24173, Gm22942, Gm22660, Gm25789, Gm24070, Gm22304, Gm25800, Gm24079, Mrm3, Gm24843, Gm22498, Gm26466, Gm24134, Gm24681, Gm25757, Gm25038, Gm22834, Gm25612, Gm24298, Gm23948, Gm26247, Gm24240,
Gm26277, Rbm8a, Gm23768, Snord123, Snord71, Gm26422, Gm25495, Gm22937, Gm23946, Gm25496, Mir664, Gm25723, Sfswap, Gm23904, Gm24770, Gm23862, Gm26013, Gm25906, Gm24992, Gm24355, Gm24886, Gm23145, Gm23176, Gm24493, Gm25406,
Gm24044, Gm22497, Gm23706, Gm24903, Lsm4, Gm22723, Gm25894, Gm24902, Gm24607, Gm24067, 2310002D06Rik, Snora81, Gm24469, Gm22559, Gm25387, Gm23272, Gm25608, Gm24670, Gm24278, Gm23455, Gm24568, Gm27414, Gm24610, Gm22386, Gm25422,
Gm23437, Gm23014, Gm24698, Gm26251, Gm22131, Gm22840, Gm23034, Gm23274, Gm24183, Gm24774, Snord65, Gm22348, Snora23, Gm23514, Snord34, Gm26179, Snora78, Gm22781, Gm25767, Snord98, Gm26493, Snora7a, Gm25278, Gm25499, Gm22900,
Gm26040, Gm23262, Gm25096, Gm22255, Gm25760, Gm24989, Gm22727, Gm26088, Gm24908, Gm22332, Gm22439, Gm23546, Snord99, Snord107, Gm25156, Gm24403, Gm22936, Gm25824, Gm25921, Gm22784, Gm23892, Snord57, Gm25724, Mir1291, Gm22620,
Gm25151, Gm26440, Gm23703, Gm25904, Gm25244, Cstf3, Gm26297, Mir3096, Mir3069, Gm24199, Gm25744, Gm23168, Gm22724, Gm24443, Gm24165, Gm23234, Gm24879, Gm23613, Gm24982, Gm23527, Gm23751, Gm24907, Gm25853, Snora52, Gm23451,
Gm25311, Gm23079, Gm26048, Gm25777, Gm22152, Nop2, Gm25764, Snora3, Rpusd2, Prpf6, Gm23223, Snora36b, Gm22267, Gm24171, Gm25526, Snord67, Gm25009, Gm24781, Gm24029, Gm25296, Gm22425, DQ267101, Gm25970, Gm23602, Gm22020,
Snord92, Gm23716, Gm26432, Gm24581, Gm26165, Gm22394, Gm25264, Gm25410, Snord55, Gm25136, Gm22910, Mrm1, Gm24717, Snord19, Snord88c, Gm25771, Gm25436, Gm23822, Gm24357, Gm22434, Gm22154, Gm22772, Gm22590, Gm22966, Gm23406,
Gm24160, Gm23609, Gm23132, Gm26080, Gm25763, Gm24789, Gm24006, Gm23220, Gm24208, Gm22367, Snord73b, Gm23181, Gm23271, Gm22676, Gm24599, Gm23343, Gm26344, Gm26132, Gm23675, Snord90, Gm24983, Snord88a, Gm25506, Gm22588, Gm24555,
Gm23267, Gm23987, Gm26495, Gm25139, Gm24471, Gm25492, Rtcb, Snord89, Sugp1, Gm24791, Gm24143, Gm24884, Snora15, Gm25965, Snord53, Gm23043, Gm24212, Gm25765, Gm23324, Rtca, Gm22571, Gm22988, Gm23896, Gm22795, Gm26082,
Snord69, Gm24031, Utp6, Snora69, Gm24375, Gm22358, DQ267102, Gm26417, Gm24918, Snord60, Gm23561, Gm24451, Gm26169, Gm25855, Gm26078, Gm22039, Gm23615, Nsun3, Snord43, Gm22372, Gm22522, Gm24455, Gm25113, Crnkl1, Pop4,
Drosha, Gm22657, Gm24339, Gm25909, Snora41, Gm22944, Gm26145, Gm26447, Gm22469, Gm26326, Snord13, Gm24533, Snora21, Gm25668, Gm22490, Gm25854, Gm23498, Gm22776, Gm23273, Trnt1, Gm26036, Gm23993, Snord111, Gm22373, Gm24460,
Snord83b, Gm22789, Gm23346, Gm22284, Gm22027, Snord59a, Gm25967, Gm23760, Gm23601, Gm25896, Gm26408, Gm24130, Gm24985, Gm22023, Gm24286, Gm22939, Gm25788, Gm25877, Gm26273, Gm23826, Gm22499, Gm25409, Gm23985, Snord33, Gm22300,
Gm25830, Gm23072, Gm22857, Gm24177, Gm25336, Snora20, Gm26130, Gm25376, Gm23707, Gm25402, Gm25934, Snord14e, Gm24988, Gm23182, Gm24912, Gm24000, Gm24289, Pop7, Gm25804, Snora64, Gm23225, Gm25429, Gm24837, Gm22762, Gm24966,
Gm25759, Snord45b, Snord15b, Gm22459, Gm25383, Gm25090, Gm22341, Gm26100, Gm22999, Scarna2, Gm22334, Gm24986, Gm26021, Gm22673, Gm25088, Gm25121, Gm24313, Gm24709, Gm22595, Snord110, Nsun4, Gm23660, Gm24620, Gm23202, Snord100,
Gm25059, Gm25079, Gm24314, Gm24470, Gm25860, Snrpd3, Snora33, Gm23082, Gm22797, Gm23320, Gm26003, Snord14c, Gm26286, Gm26341, Gm22594, Gm26016, Gm22253, Gm26162, Gm26458, Gm25624, Nol9, Gm22592, Gm24494, Gm22728, Gm26163,
Gm25528, Gm22357, Gm22684, Gm23325, Gm24637, Gm24348, Gm23277, Gm23745, Gm22870, Gm24920, Gm25274, Gm24281, Gm24719, Gm25013, Gm26307, Snord17, Gm25485, Snord38a, Gm24507, Larp6, Gm22324, Gm23532, Gm23011, Gm26153, Trmt2a,
Gm22934, Gm23554, Gm27991, Zfc3h1, Gm26494, Gm24467, Gm24376, Gm24075, Gm22980, Gm24216, Gm22380, Gm23338, Gm23758, Gm24255, Gm23767, Gm26278, Gm23301, Gm24432, Gm24728, Snord42b, Scarna3b, Gm24318, Snord14a, Gm23129, Gm25449,
Gm24580, Gm22884, Gm24838, Gm22879, Gm22858, Gm22269, Gm22531, Gm25394, Gm22470, Gm24787, Gm25107, Gm23994, Mrpl44, Gm24556, Gm22186, Gm22271, Gm22266, Gm22744, Gm24257, Gm24598, Gm22899, Gm24771, Gm23835, Gm24064, Gm23036,
Gm24595, Gm26291, Gm22455, Gm24236, Tarbp1, Gm24401, Gm24987, Snora30, Sart3, Gm22893, Snord73a, Gm24422, Gm26085, Gm25999, Gm24138, Rcl1, Gm25483, Gm22544, Gm24016, Scarna13, Gm24665, Gm26075, Gm23774, Gm22791, Gm25870,
Gm23950, Gm24916, Gm26211, Snora70, Gm22429, Gm24123, Gm25832, Snord1c, Gm22495, Gm24523, Gm22347, Gm24429, Gm24095, Gm22888, Gm23139, Gm26342, Gm23123, Gm22252, Gm24258, Gm23598, Gm24151, Gm24069, Gm22609, Gm25015, Gm25727,
Gm25862, Gm23141, Gm23077, Gm26358, Rbm8a2, Gm22018, Gm25562, Gm25520, Gm23911, Gm22786, Gm25973, Gm23839, Gm23015, Gm22890, Gm23339, Gm22205, Gm24553, Gm22022, Gm24625, Gm26175, Gm23582, Gm25291, Gm23484, Gm24564, Gm25550,
Gm26144, Gm24231, Gm22777, Gm25604, Gm24895, Gm23723, Gm23119, Gm23669, Gm26365, Gm26147, Gm23595, Gm22851, Gm26404, Trmt2b, Snora43, Gm22362, Snord16a, Snord116l12, Gm24337, Gm26423, Gm22303, Snord22, Gm26200, Gm22163, Gm25636,
Gm24475, Gm23939, Gm22972, Gm25913, Gm22782, Gm26406, Gm26288, Gm23816, Gm23245, Gm25117, Gm25564, Gm25539, Gm25169, Gm24221, Gm22313, Gm23996, Gm22927, Gm23048, Gm24680, Gm23709, AF357428, Gm23195, Gm24154, Gm25944, Gm25846,
Gm25770, Snord14d, Gm26183, Gm25833, Gm26081, Gm26079, Gm23329, Gm23639, Gm25272, Gm25161, Gm23347, Gm24579, Gm25116, Gm22938, U2surp, Snord70, Gm26337, Gm25194, Gm25094, Gm23529, Gm26354, Snora28, Mir7650, Snord72, Gm24948,
Gm23201, Gm25379, Gm25922, Gm25125, Gm12238, Gm22438, Gm23592, Gm23960, Sf3a1, Gm25232, Pdcd11, Gm25120, Gm22516, Gm24377, Gm22371

Genes annotated directly: involved in, IEA; IBA (4):
- Adar (adenosine deaminase, RNA-specific)
- Adad1 (adenosine deaminase domain containing 1)
- Adarb2 (adenosine deaminase, RNA-specific, B2)
- Adad2 (adenosine deaminase domain containing 2)

Genes annotated directly: involved in, ISS; IEA; ISO (5):
Ddx54 Elavl4 Fastkd2 Rmp24 Rmp64

Genes annotated directly: involved in, IEA; ISO (12):
Dis3, Dis3l, Exosc10, Exosc2, Exosc3, Exosc4, Exosc5, Exosc6, Exosc7, Exosc8, Exosc9, Rngtt

Genes annotated directly: involved in, IBA (8):
- Aen (apoptosis enhancing nuclease)
- Dnttip2 (deoxynucleotidyltransferase, terminal, interacting protein 2)
- Exd2 (exonuclease 3'-5' domain containing 2)
- Isg20 (interferon-stimulated protein)
- Isg20l2 (interferon stimulated exonuclease gene 20-like 2)
- Rexo4 (REX4, 3'-5' exonuclease)
- Rnasel (ribonuclease L (2', 5'-oligoisoadenylate synthetase-dependent))
- Zcchc8 (zinc finger, CCHC domain containing 8)

GO term: RNA processing
Any process involved in the conversion of one or more primary RNA transcripts into one or more mature RNA molecules.
Identifier: GO:0006396
Parent terms: is a primary metabolic process; part of gene expression; part of RNA biosynthetic process
Child terms with annotated genes: tRNA-type intron splice site recognition and cleavage (5); mitochondrial RNA processing (27); RNA 5'-end processing (30); rRNA processing (192); mRNA processing (1369); tRNA processing (146); RNA splicing (1316); snRNA processing (34); RNA 3'-end processing (98); sno(s)RNA processing (12); regulatory ncRNA processing (59); RNA polyadenylation at postsynapse (1); glycoRNA biosynthetic process (1); lncRNA processing (4)
